Organism: Rattus norvegicus
Source: Rat Genome Database Pathway Ontology annotations
Evidence codes: ISO sequence orthology; TAS traceable author statement

Genes annotated directly (7):
- Arrb1 (arrestin, beta 1): ISO PMID:21145390
- Arrb2 (arrestin, beta 2): ISO PMID:21145390
- Bdkrb1 (bradykinin receptor B1): ISO PMID:15734727; ISO PMID:16177542
- Bdkrb2 (bradykinin receptor B2): TAS PMID:15734727; ISO PMID:16177542
- Grk4 (G protein-coupled receptor kinase 4): ISO PMID:15734727
- Kng1 (kininogen 1): ISO PMID:16177542
- Kng2 (kininogen 2): ISO PMID:16177542

Pathway: kinin signaling pathway
The active kinin peptides generated by the kallikrein-kinin cascade - bradykinin, kallidin and their C-terminal processed metabolites, signal via two G-protein coupled (GPCR) receptors. The two receptors employ similar signaling pathways but also exhibit distinct patterns. Type 1 receptor is inducible, type 2 is ubiquitous and can form heterodimers with angiotensin II receptors.
Identifier: PW:0001480
Parent terms: part of kallikrein-kinin cascade pathway
